microRNA set: positive regulation of smooth muscle cell chemotaxis (GO:0071673)
Species: Rattus norvegicus
Database: miEAA, GO Annotations indirect mature

microRNAs (1):
rno-miR-1-3p
